# GO0000902 cell morphogenesis

Organism: Rattus norvegicus
Source: miEAA, miRWalk GO mature

microRNAs (8):
- rno-miR-24-3p
- rno-miR-499-5p
- rno-miR-16-5p
- rno-miR-15b-5p
- rno-miR-92b-3p
- rno-miR-25-3p
- rno-miR-127-3p
- rno-miR-1-3p
